Organism: Macaca mulatta
Source: Gene Ontology annotations
Aspect: biological process
Evidence codes: IEA electronic annotation

Genes annotated directly (1):
- SRP9 (signal recognition particle 9): involved in, IEA

Further genes annotated to more specific terms (2):
SHFL, RACK1

GO term: negative regulation of translational elongation
Any process that stops, prevents, or reduces the frequency, rate or extent of translational elongation.
Identifier: GO:0045900
Synonyms: down regulation of translational elongation; down-regulation of translational elongation; downregulation of translational elongation
Parent terms: is a regulation of translational elongation; is a negative regulation of translation
Regulates: negatively regulates translational elongation
Child terms with annotated genes: negative regulation of translational frameshifting (2)
